Set: MP_DECREASED_PANCREATIC_BETA_CELL_PROLIFERATION
Species: Mus musculus
Database: MSigDB 2026.2.Mm, Mammalian Phenotype Ontology
Description: reduction in the ability of the cells that secrete insulin and are located towards the center of the islets of Langerhans in the pancreas to undergo expansion by cell division
Exact source: MP:0011820

Members (8):
Cacna1d, Sgpp2, Hhip, Pttg1, Hipk3, Ppm1d, Mapk14, Dach1
